# positive regulation of dendritic spine morphogenesis

Organism: Gallus gallus
Source: Gene Ontology annotations
Aspect: biological process
Evidence codes: IBA biological aspect of ancestor; IEA electronic annotation

Any process that increases the rate, frequency, or extent of dendritic spine morphogenesis, the process in which the anatomical structures of a dendritic spine are generated and organized. A dendritic spine is a protrusion from a dendrite and a specialized subcellular compartment involved in synaptic transmission.

Genes annotated directly (1):
- DBN1 (drebrin 1): involved in, IBA

Genes annotated directly: involved in, IEA (4):
- CUX2 (cut like homeobox 2)
- RELN (reelin)
- PAFAH1B1 (platelet activating factor acetylhydrolase 1b regulatory subunit 1)
- CAPRIN2 (caprin family member 2)

Identifier: GO:0061003
Parent terms: is a positive regulation of neuron projection development; is a positive regulation of dendrite morphogenesis; is a positive regulation of dendritic spine development; is a regulation of dendritic spine morphogenesis
Regulates: positively regulates dendritic spine morphogenesis
